GO term: telomere localization
Species: Xenopus laevis
Database: Gene Ontology annotations
Description: Any process in which a telomere is transported to, and/or maintained in, a specific location.
Identifier: GO:0034397
Synonyms: telomere localisation
Parent terms: is a chromosome localization
Aspect: biological process
Evidence codes: IEA electronic annotation

Genes annotated directly (2):
- kash5.L (KASH domain containing 5 L homeolog): acts upstream of or within, IEA
- kash5.S (KASH domain containing 5 S homeolog): acts upstream of or within, IEA
